Organism: Mycobacterium tuberculosis H37Rv
Source: iModulonDB, dataset modulome
Method: independent component analysis of an RNA expression compendium
Expression variance explained: 0.12%

Member genes:
- lpqJ (Rv0344c): lipoprotein LpqJ
- lpqN (Rv0583c): lipoprotein LpqN [Function unknown]
- Rv0603: hypothetical protein
- kdpE (Rv1027c): transcriptional regulator KdpE [Transcription]
- Rv1580c: phage protein
- Rv1638A: hypothetical protein [Transcription]
- Rv1684: hypothetical protein [Function unknown]
- Rv1786: ferredoxin [Energy production and conversion]
- PE18 (Rv1788): PE family protein PE18 [Lipid transport and metabolism]
- Rv3192: hypothetical protein [Energy production and conversion]
- Rv3242c: hypothetical protein [Function unknown]

iModulon: Unc_8 iModulon
Function: Uncharacterized iModulon 8
Category: Uncharacterized
Overlap with the known regulon: precision 0%, recall 0%
